# glycerol-3-phosphate metabolic process

Organism: Homo sapiens
Source: Gene Ontology annotations
Aspect: biological process
Evidence codes: IBA biological aspect of ancestor; IEA electronic annotation; ISS sequence or structural similarity

The chemical reactions and pathways involving glycerol-3-phosphate, a phosphoric monoester of glycerol.

Genes annotated directly (3):
- GPAT2 (glycerol-3-phosphate acyltransferase 2, mitochondrial): involved in, ISS
- GPD1 (glycerol-3-phosphate dehydrogenase 1): involved in, IEA; IBA
- GPD2 (glycerol-3-phosphate dehydrogenase 2): involved in, IEA; IBA

Genes annotated directly: involved in, IEA (5):
- GK (glycerol kinase)
- GK2 (glycerol kinase 2)
- GK3 (glycerol kinase 3)
- GPAT3 (glycerol-3-phosphate acyltransferase 3)
- GPD1L (glycerol-3-phosphate dehydrogenase 1 like)

Further genes annotated to more specific terms (3):
GK5, PCK2, SLC25A35

Identifier: GO:0006072
Synonyms: glycerol-3-phosphate metabolism
Parent terms: is a alditol phosphate metabolic process
Child terms with annotated genes: glycerol-3-phosphate biosynthetic process (6); glycerol-3-phosphate catabolic process (2)
